Transcription factor: EHF (ETS homologous factor)
Species: Homo sapiens
Database: ChEA3 tissue library, endocrine glands
Content: genes co-expressed with the factor in samples of this tissue

Co-expressed genes (300):
SPTB, C10orf71, ESRRG, POU2F3, ADGRG2, TC2N, DMRT2, PLCB1, AC013461.1, RAPGEF5, SIX1, EPB41L3, KLF17P2, SHROOM3, MORN5, IL17RD, RAB15, ARHGEF37, ATP7B, GCM2, LOC102723475, LRRC61, SYT12, CASR, LAMA3,
SYCP2L, RCAN1, ZBED10P, MGAT4A, STEAP3, SLC36A1, NLRP5, CD59, RP1-128M12.3, POU2AF2, ALDH3B2, CGN, PDE4DIP, PLEKHF1, FBLN1, CXCL16, BSPRY, TMED10P2, RNF217, PPM1H, TM4SF5, TNFRSF18, PPM1B, PTPN23, CRACD,
GREM2, PCDHAC2, KIF13B, EMX1, CD4, PTH, TNFSF10, IPMK, FMO5, CD109, TDRKH, AMOT, EPHA1, MBP, CAB39L, AC006994.3, VMO1, FAM107B, KIAA1549L, FRMPD4, TINF2, PTN, PDZD8, ARHGAP44, MCC,
KCNJ13, PCDHAC1, COBL, ATP6AP2, ACSL3, FILIP1L, CLEC2L, PVALB, PGM5P4, DSC2, MAP7, GATA3, MICOS10-NBL1, SLC7A7, MYO5A, BX842568.1, SALL4P7, PLA2G4A, KLHDC7B, EPOP, CFAP95, EPHA7, VDR, OSGIN2, CLTRN,
WI2-1896O14.1, SGK1, CLIC6, INPP1, PLCL1, CISD1, MYO6, NUCB2, LRRC26, HSPB8, GLS, GLTPD2, MUC7, PRLR, ANKRD34B, DHRS7, PGCKA1, BUD13P1, CAPN6, PALLD, FOXL2, ID2, TBC1D1, DCTN1, CTD-2547E10.3,
ANO6, ENDOD1, SLC6A1, PAX1, CCDC86, TMEM61, YPEL2, ADAM23, NEDD9, KANSL1L, KL, DCAF12L2, WWP1, XIRP1, FAM25C, AZGP1, ENPEP, RHCG, MYBPC2, MYH8, CRISP3, OTUD1, RP11-696F10.1, RETREG1, GCNT1,
MYL1, RP11-1223D19.5, CHDH, GPR160, GPR88, BPIFB2, KRT40, PTPRD, SLC17A5, PIK3C2G, STK38L, ATP1B1, RNF225, RHOV, SEPTIN5, CH507-210P18.3, RP11-407N17.3, GUCY1B1, EFCAB14, LRRC10B, PRR27, UPK3A, KLHL41, LYNX1, H1-0,
RAB11FIP5, TCAP, SMKR1, SYK, SLC7A8, ESPN, DMBT1, EPN3, MAFB, PAX7, RTN1, GAD1, HSPA2, ZMYND15, DENND1C, DNAH11, MYL11, AP000322.53, CH507-396I9.3, TPSP2, STXBP5, FAM13A, LRP10, FBP1, CADM4,
HMGXB3, PLA1A, DOP1B, PRSS22, EML2, CFTR, BX842568.2, PACS1, RP11-766F14.2, PAM, WNK2, ABCG4, PPP1CB, RIMS3, PALM3, KRT39, CXCL10, CNNM3, PERM1, IGFL3, CKM, ANXA7, RAB19, KRT23, ISYNA1,
STK39, ZG16B, ZNF664, ELF3, STT3A, SPOCK3, CAV3, MSS51, HCG4P3, CDC50A, ACVR1B, SIX6, SLC4A2, N4BP3, GUCY1A1, PLP1, EI24, MSX2, IRX3, GIGYF2, FAM131B, PIP, RAB17, ERP29, PRSS21,
TJP2, RLN1, FOXJ2, EEIG1, S100A11, NUCB1, OR56B4, RD3L, SLC39A2, NDRG1, LRRFIP1, SOCS2, CHRNA4, MYH2, B4GALNT3, JAG1, RP11-651K21.1, OSTF1, ARF3, GPX2, KERA, HCAR1, GMIP, PHKA1, ACTA1,
SLC28A3, AHCYL1, CFAP144, NCKIPSD, ROR2, RCBTB1, PIEZO1, C1orf21, DIRAS1, ROR1, RP11-712B9.5, MLLT6, RP11-730A19.9, ITGAV, MYOM2, TNIP1, ELF5, LMCD1, HMCES, GPR162, PLEKHB1, PLAT, JPH2, RTKN, SPTBN2
